microRNA set: GPR158
Species: Homo sapiens
Database: miEAA, miRTarBase mature

microRNAs (12):
- hsa-miR-1266-3p
- hsa-miR-136-5p
- hsa-miR-374a-3p
- hsa-miR-374a-5p
- hsa-miR-374b-5p
- hsa-miR-4666a-5p
- hsa-miR-4699-3p
- hsa-miR-4772-3p
- hsa-miR-515-5p
- hsa-miR-519e-5p
- hsa-miR-629-3p
- hsa-miR-944
